Gene set: Borderline Personality Disorder
Species: Homo sapiens
Database: Harmonizome dataset DisGeNET Gene-Disease Associations
Description: A personality disorder that involves a prolonged disturbance of personality function characterized by depth and variability of moods. (Human Disease Ontology, DOID_10930)
Link: https://www.disgenet.org/browser/0/1/0/C0006012
Set type: disease
Association: gene-disease associations curated from genetic association studies
Measurement: genetic association by data aggregation from genome-wide association and other genetic association studies

Genes (205):
ETNPPL, PRIMA1, KCNQ2, BCL2, ACE, MAS1, P2RX7, TSPAN8, WASF1, MAOA, GSTT1, WASF3, HIF1A, AKT1, F2R, HTR1D, CAP2, CHRNA2, FKBP5, CACNA1E, CACNA2D4, SLC6A4, MPST, TH, NRXN3,
MCF2, SGSM3, KANK4, GPC1, TPH2, P2RX5, CHRNA7, MTHFR, SLC1A2, MPPE1, IGFBP2, CASR, DRD4, RELN, CALB2, SPG7, P2RY1, DPPA3, MAD1L1, CXADR, APBA3, SLC6A3, CLOCK, SSTR4, DBT,
MCHR1, VAPA, SLC6A2, P2RX1, SCN4B, MSTO1, ZNF804A, SMARCA4, SHANK2, HTR2A, INTU, SHANK1, ADRA1A, P2RY2, MZB1, BDNF, ENG, SLC18A2, DRD2, MAOB, SLC18A1, EHMT1, NPAS3, LEP, MCAT,
ADCY2, RAB40B, NPSR1, ID2, NR3C2, IL18BP, DDC, VEGFA, CDCA8, CCL24, ZDHHC8, SYNE1, GFAP, DISC1, DNMT1, APBA2, GABRB2, GRIK2, NR3C1, XBP1, COMT, ERBB4, IL18, SCN9A, GNAS,
CHRM2, FGFR2, CHDH, EGFR, NHS, CEP85L, REM1, APOE, FLNA, CRHR1, CRP, HTR1A, PVALB, GCG, P2RX3, MTA2, HDAC2, ZGLP1, MAP3K10, EDNRA, HDAC1, SERINC5, AVP, UTS2R, SCN8A,
CRHR2, ACKR3, GAD1, GSTZ1, CMKLR1, GSTM1, CAMK2A, LMAN2L, NRG1, MAPK1, SLC16A1, HTR1B, SIRT1, DPYSL2, GAD2, OXTR, CRH, P2RX6, ASCC1, BPI, ENPEP, PDLIM5, NINJ2, BRD1, IMPA2,
EYA1, SST, NOS3, ZBED4, NR4A2, P2RX4, VAMP7, TRIM13, GCH1, ADCYAP1, PLCG1, FADS1, ADRA2B, NGF, GLP1R, HPGDS, GRK3, CD40, GRN, NR1I3, FGF9, TPH1, ARHGEF7, KCNQ3, CACNA1C,
DGKH, HTR2C, NIF3L1, BAG3, RARA, PDE10A, LPAR2, ARR3, CACNG2, P2RX2, WASHC1, LPP, NRN1, LDHA, CXCR6, NFKB1, ANGPT1, TENM4, GPR42, TAC1, NOTCH3, HTR3A, VASP, SLC14A2, BRS3,
G6PD, ANK3, SYNJ1, MCPH1, PRKAR1A
